# ABC-type putrescine transporter activity

Organism: Macaca mulatta
Source: Gene Ontology annotations
Aspect: molecular function
Evidence codes: IEA electronic annotation

Catalysis of the reaction: putrescine(out) + ATP + H2O = putrescine(in) + ADP + phosphate + H+.

Genes annotated directly (1):
- ATP13A3 (ATPase 13A3): enables, IEA

Identifier: GO:0015594
Parent terms: is a ABC-type polyamine transporter activity; is a putrescine transmembrane transporter activity
